# intermembrane lipid transfer

Organism: Candidozyma auris
Source: Gene Ontology annotations
Aspect: biological process
Evidence codes: IEA electronic annotation

The transport of lipids between membranes in which a lipid molecule is transported through an aqueous phase from the outer leaflet of a donor membrane to the outer leaflet of an acceptor membrane. This process does not require metabolic energy and can be either spontaneous or mediated by lipid transfer proteins (LTPs).

Genes annotated directly (2):
- B9J08_000444: acts upstream of or within, IEA
- B9J08_002732: acts upstream of or within, IEA

Identifier: GO:0120009
Parent terms: is a lipid transport; is a membrane organization
